Compounds and their targets, DGIdb
Organism: Homo sapiens
Each line gives the genes, then the name.

KDM5A (TTD) -> US10040779, Example 4
KDM5A (TTD) -> BDBM50158755
KDM5A (TTD) -> 6EP
KDM5A (TTD) -> BDBM50158703
KDM5A (TTD) -> US9714230, 12
KDM5A (TTD) -> US9611221, Example 9
KDM5A (TTD) -> BDBM50158794
KDM5A (TTD) -> US10174026, Example 2
KDM5A (TTD) -> BDBM50158791
KDM5A (TTD) -> NCGC00381656-01
KDM5A (TTD) -> AKOS020330481
KDM5A (TTD) -> BDBM50158803
KDM5A (inhibitor; GuideToPharmacology); KDM5C (inhibitor; GuideToPharmacology); KDM5B (inhibitor; GuideToPharmacology) -> PBIT
KDM5B (inhibitor; GuideToPharmacology) -> COMPOUND 9  [DOI:10.26434/CHEMRXIV.7072592.V1]
KDM5B (inhibitor; GuideToPharmacology) -> KDOAM25
KDM6A (CIViC) -> EZH2 INHIBITOR
KDM6A (CIViC); FOXO1 (CIViC) -> BET INHIBITOR
KDM6B (inhibitor; GuideToPharmacology) -> COMPOUND 3 [PMID: 29633584]
KDR (GuideToPharmacology); FLT4 (GuideToPharmacology) -> VEGFE
KDR (TALC, TdgClinicalTrial); HIPK2 (TdgClinicalTrial); PIM3 (TdgClinicalTrial) -> VADIMEZAN
KDR (TTD) -> Antibodie derivative 10
KDR (TTD) -> Pyrimidine derivative 13
KDR (TTD) -> ASP-8477
KDR (TTD) -> ELPAMOTIDE
KDR (TTD) -> DELPHINIDIN
KDR (TTD) -> Pyrimidine derivative 14
KDR (TTD) -> Pyrimidine derivative 4
KDR (TTD) -> Antibodie derivative 6
KDR (TTD) -> Pyrimidine derivative 12
KDR (TTD) -> Quinoline and quinazoline derivative 1
KDR (TTD) -> VEGF-2 gene therapy
KDR (TTD) -> AG-013958
KDR (TdgClinicalTrial) -> ALACIZUMAB PEGO
KDR (agonist; ChEMBL); FLT1 (agonist; ChEMBL) -> TELBERMIN
KDR (agonist; GuideToPharmacology); FLT1 (GuideToPharmacology) -> VEGFA
KDR (inhibitor; ChEMBL) -> ZD-4190
KDR (inhibitor; ChEMBL) -> OLINVACIMAB
KDR (inhibitor; ChEMBL) -> IMC-1C11
KDR (inhibitor; ChEMBL); FLT1 (inhibitor; ChEMBL); FLT4 (inhibitor; ChEMBL) -> LENVATINIB MESYLATE
KDR (inhibitor; ChEMBL); FLT4 (inhibitor; ChEMBL); FLT1 (inhibitor; ChEMBL) -> AG-13958
